Organism: Homo sapiens
Source: Enrichr library PFOCR Pathways 2023
Set type: genes read from a pathway figure of a published paper
Resource: https://pfocr.wikipathways.org/

Genes (23):
- RPS14 (ribosomal protein S14)
- SEC61B (SEC61 translocon subunit beta)
- RPS15A (ribosomal protein S15a)
- RPS5 (ribosomal protein S5)
- RPS9 (ribosomal protein S9)
- RPL36AL (ribosomal protein L36a like)
- SEC11A (SEC11 homolog A, signal peptidase complex subunit)
- RPL27 (ribosomal protein L27)
- EEF1A1 (eukaryotic translation elongation factor 1 alpha 1)
- EIF1AX (eukaryotic translation initiation factor 1A X-linked)
- RPS27A (ribosomal protein S27a)
- RPS3 (ribosomal protein S3)
- ETF1 (eukaryotic translation termination factor 1)
- RPL9 (ribosomal protein L9)
- MRPS7 (mitochondrial ribosomal protein S7)
- MRPL11 (mitochondrial ribosomal protein L11)
- RPS19 (ribosomal protein S19)
- SNU13 (small nuclear ribonucleoprotein 13)
- SSR1 (signal sequence receptor subunit 1)
- EIF3G (eukaryotic translation initiation factor 3 subunit G)
- EIF1AY (eukaryotic translation initiation factor 1A Y-linked)
- MRPS10 (mitochondrial ribosomal protein S10)
- RPL26L1 (ribosomal protein L26 like 1)

Gene set: PMC6014302 F4
Study: PMC6014302
